Relations of Homo sapiens ZDHHC12 in curated interaction databases, through Pathway Commons

ZDHHC12 interacts with ABCA2 (BioGRID) [PMID 33961781]; ABCA3 (BioGRID) [PMID 33961781]; ABCC10 (BioGRID) [PMID 33961781]; ABCC2 (BioGRID) [PMID 33961781]; ABCD4 (BioGRID) [PMID 33961781]; ACVR1B (BioGRID) [PMID 33961781]; ADCK2 (BioGRID) [PMID 33961781]; ADCY3 (BioGRID) [PMID 33961781]; ADCY7 (BioGRID) [PMID 33961781]; ADCY9 (BioGRID) [PMID 33961781]; ADGRL1 (BioGRID) [PMID 33961781]; AMFR (BioGRID) [PMID 33961781]; ANKLE2 (BioGRID) [PMID 33961781]; ANO5 (BioGRID) [PMID 33961781]; ATF6B (BioGRID) [PMID 33961781]; ATG9A (BioGRID) [PMID 33961781]; ATP11C (BioGRID) [PMID 33961781]; ATP13A2 (BioGRID) [PMID 33961781]; ATP13A3 (BioGRID) [PMID 33961781]; B3GAT3 (BioGRID) [PMID 33961781]; BACE2 (BioGRID) [PMID 33961781]; BNIP1 (BioGRID) [PMID 33961781]; C1orf43 (BioGRID) [PMID 33961781]; C2CD2L (BioGRID) [PMID 33961781]; CGRRF1 (BioGRID) [PMID 33961781].
ZDHHC12 interacts with CIB1 (BioGRID) [PMID 33961781]; CNNM1 (BioGRID) [PMID 33961781]; CUX1 (BioGRID) [PMID 33961781]; CYP51A1 (BioGRID) [PMID 33961781]; DAGLB (BioGRID) [PMID 33961781]; DCAKD (BioGRID) [PMID 33961781]; DHRS3 (BioGRID) [PMID 33961781]; DHRS7 (BioGRID) [PMID 33961781]; ECEL1 (BioGRID) [PMID 33961781]; ECSIT (BioGRID) [PMID 33961781]; EDA (BioGRID) [PMID 33961781]; ELOVL4 (BioGRID) [PMID 33961781]; ENTREP3 (BioGRID) [PMID 33961781]; ERMP1 (BioGRID) [PMID 33961781]; ESYT1 (BioGRID) [PMID 33961781]; FAAH (BioGRID) [PMID 33961781]; FADS1 (BioGRID) [PMID 33961781]; FAM8A1 (BioGRID) [PMID 33961781]; FNDC3A (BioGRID) [PMID 33961781]; FNDC3B (BioGRID) [PMID 33961781]; FZD6 (BioGRID) [PMID 33961781]; GHDC (BioGRID) [PMID 33961781]; GOLGA5 (BioGRID) [PMID 33961781]; GP1BB (BioGRID) [PMID 33961781]; GPAT4 (BioGRID) [PMID 33961781].
ZDHHC12 interacts with GRAMD1A (BioGRID) [PMID 33961781]; GUCY1B1 (BioGRID) [PMID 33961781]; IL27RA (BioGRID) [PMID 33961781]; ITPRIPL2 (BioGRID) [PMID 33961781]; KCNG1 (BioGRID) [PMID 33961781]; KCNT2 (BioGRID) [PMID 33961781]; LEMD2 (BioGRID) [PMID 33961781]; LEMD3 (BioGRID) [PMID 33961781]; LMAN2L (BioGRID) [PMID 33961781]; LRP10 (BioGRID) [PMID 33961781]; LRRC8A (BioGRID) [PMID 33961781]; NAT8L (BioGRID) [PMID 33961781]; NBAS (BioGRID) [PMID 33961781]; NOTCH1 (BioGRID) [PMID 33961781]; NUS1 (BioGRID) [PMID 33961781]; OS9 (BioGRID) [PMID 33961781]; OSBPL8 (BioGRID) [PMID 33961781]; PCNX3 (BioGRID) [PMID 33961781]; PDE3B (BioGRID) [PMID 33961781]; PDZD8 (BioGRID) [PMID 33961781]; PIGA (BioGRID) [PMID 33961781]; PIGO (BioGRID) [PMID 33961781]; PIGQ (BioGRID) [PMID 33961781]; PKMYT1 (BioGRID) [PMID 33961781]; PLXNB2 (BioGRID) [PMID 33961781].
ZDHHC12 interacts with POMGNT1 (BioGRID) [PMID 33961781]; POMT1 (BioGRID) [PMID 33961781]; PPP1R15B (BioGRID) [PMID 33961781]; PREB (BioGRID) [PMID 33961781]; RETSAT (BioGRID) [PMID 33961781]; RNF149 (BioGRID) [PMID 33961781]; RNFT1 (BioGRID) [PMID 33961781]; RXRB (IntAct/BioGRID) [PMID 21988832]; SCAP (BioGRID) [PMID 33961781]; SEMA4G (BioGRID) [PMID 33961781]; SLC12A2 (BioGRID) [PMID 33961781]; SLC12A4 (BioGRID) [PMID 33961781]; SLC12A6 (BioGRID) [PMID 33961781]; SLC12A7 (BioGRID) [PMID 33961781]; SLC12A9 (BioGRID) [PMID 33961781]; SLC27A1 (BioGRID) [PMID 33961781]; SLC27A2 (BioGRID) [PMID 33961781]; SLC27A3 (BioGRID) [PMID 33961781]; SLC27A4 (BioGRID) [PMID 33961781]; SLC41A3 (BioGRID) [PMID 33961781]; SLC44A2 (BioGRID) [PMID 33961781]; SMPD2 (BioGRID) [PMID 33961781]; SNX14 (BioGRID) [PMID 33961781]; SNX25 (BioGRID) [PMID 33961781]; SPTLC2 (BioGRID) [PMID 33961781].
ZDHHC12 interacts with SQLE (BioGRID) [PMID 33961781]; STIM1 (BioGRID) [PMID 33961781]; STIM2 (BioGRID) [PMID 33961781]; STX12 (BioGRID) [PMID 33961781]; STX7 (BioGRID) [PMID 33961781]; SYVN1 (BioGRID) [PMID 33961781]; THEM6 (BioGRID) [PMID 33961781]; TMC6 (BioGRID) [PMID 33961781]; TMEM186 (BioGRID) [PMID 33961781]; TMEM192 (BioGRID) [PMID 33961781]; TMEM201 (BioGRID) [PMID 33961781]; TMEM39A (BioGRID) [PMID 33961781]; TMEM63A (BioGRID) [PMID 33961781]; TMEM63B (BioGRID) [PMID 33961781]; TMEM70 (BioGRID) [PMID 33961781]; TMEM94 (BioGRID) [PMID 33961781]; TSPAN15 (BioGRID) [PMID 33961781]; TYW1 (BioGRID) [PMID 33961781]; UBE4A (BioGRID) [PMID 33961781]; UNC93B1 (BioGRID) [PMID 33961781]; USP33 (BioGRID) [PMID 33961781]; VTI1A (BioGRID) [PMID 33961781].